Compound: penfluridol
Species: Rattus norvegicus
Database: DrugCentral

Targets (5):
- Drd5 (dopamine receptor D5): pIC50 7.21; gpcr
- Drd2 (dopamine receptor D2): pIC50 7.21; gpcr
- Drd1 (dopamine receptor D1): pIC50 7.21; gpcr
- Drd3 (dopamine receptor D3): pIC50 7.21; gpcr
- Drd4 (dopamine receptor D4): pIC50 7.21; gpcr
